Disease: autosomal recessive nonsyndromic deafness 15
Species: Homo sapiens
Database: Rat Genome Database disease ontology annotations
Description: An autosomal recessive nonsyndromic deafness that has material basis in mutation in the GIPC3 gene on chromosome 19p13.
Identifier: DOID:0110470
Synonyms: autosomal recessive deafness 15; autosomal recessive deafness 72; autosomal recessive deafness 95; AUTOSOMAL RECESSIVE NONSYNDROMIC HEARING LOSS 15; DFMB15; DFNB15
Parent terms: is a autosomal recessive nonsyndromic deafness
Evidence codes: EXP inferred from experiment; IAGP association of genotype and phenotype

Genes annotated directly (1):
- GIPC3 (GIPC PDZ domain containing family member 3): EXP from CTD PMID:21326233; IAGP from ClinVar; IAGP from OMIM; 4 more
